fructose-6-phosphate binding
Danio rerio, Gene Ontology annotations

Binding to fructose 6-phosphate.

Identifier: GO:0070095
Synonyms: fructose 6-phosphate binding
Parent terms: is a anion binding; is a carbohydrate derivative binding
Aspect: molecular function
Evidence codes: IBA biological aspect of ancestor

Genes annotated directly (1):
- pfklb (phosphofructokinase, liver b): enables, IBA
